# Tax1bp3 (Tax1 (human T cell leukemia virus type I) binding protein 3)

Organism: Mus musculus
Source: RegNetwork

Targets (2):
Ctnnb1, Rtkn
